Organism: Mus musculus
Source: SMPDB, Enrichment Map gene sets
Note: members projected from human orthologs

Genes (4):
Gpi1, Gusb, Hk1, Ugt8a

Pathway: Glycogenosis, Type VI. Hers Disease
Identifier: SMP0120619
